Organism: Gallus gallus
Source: Gene Ontology annotations
Aspect: molecular function
Evidence codes: IEA electronic annotation

Genes annotated directly (1):
- L3HYPDH: enables, IEA

GO term: trans-L-3-hydroxyproline dehydratase activity
Catalysis of the reaction: trans-L-3-hydroxyproline = 1-pyrroline-2-carboxylate + H2O + H+.
Identifier: GO:0050346
Parent terms: is a hydro-lyase activity
